Organism: Homo sapiens
Source: Enrichr library Rummagene kinases
Set type: gene sets mined from supplementary tables of open-access papers
Resource: https://rummagene.com/

Genes (27):
ANKRD54, BAIAP2L2, CSNK1E, H1-0, LGALS2, MAFF, MMP28, MS4A7, NDUFAF5, NOL12, PAPSS2, PEA15, PHGDH, PICK1, SIDT2, SLC20A1, SLC38A11, SLC66A3, SLC7A7, TAPBPL, TNFRSF4, TPPP3, TPTEP2-CSNK1E, TTC39C, TXK,
VAMP1, YWHAH

Gene set: PMC9644071-DataSheet2.DOCX-30-MAP3K4 MAP3K4
Study: PMC9644071
